Compounds and their targets, Probes & Drugs
Organism: Homo sapiens

PIFLUFOLASTAT: FOLH1 (binding agent; biochemical pActivity 7.81; cellular pActivity 8.81)
GOZETOTIDE: FOLH1 (biochemical pActivity 10.74; cellular pActivity 7.92)
DL-Tyrosine: FOLH1 (biochemical pActivity 4.0)
PD179827: FOLH1 (biochemical pActivity 4.82)
PD179857: FOLH1 (biochemical pActivity 5.19)
PD180510: FOLH1 (biochemical pActivity 5.22)
PD180490: FOLH1 (biochemical pActivity 5.4)
PD179993: FOLH1 (biochemical pActivity 5.58)
PD180512: FOLH1 (biochemical pActivity 5.58)
Asp-Glu: FOLH1 (biochemical pActivity 5.62)
PD179826: FOLH1 (biochemical pActivity 5.66)
PD179835: FOLH1 (biochemical pActivity 5.75)
PD179723: FOLH1 (biochemical pActivity 5.77)
PD180365: FOLH1 (biochemical pActivity 5.85)
PD180698: FOLH1 (biochemical pActivity 5.85)
PD182619: FOLH1 (biochemical pActivity 5.85)
PD218291: FOLH1 (biochemical pActivity 5.89)
PD179746: FOLH1 (biochemical pActivity 5.92)
PD179770: FOLH1 (biochemical pActivity 5.92)
PD179956: FOLH1 (biochemical pActivity 5.96)
PD180812: FOLH1 (biochemical pActivity 5.96)
PD179842: FOLH1 (biochemical pActivity 6.0)
Glu-glu: FOLH1 (biochemical pActivity 6.12)
PD219006: FOLH1 (biochemical pActivity 6.16)
PD180809: FOLH1 (biochemical pActivity 6.19)
PD179745: FOLH1 (biochemical pActivity 6.24)
GCPII-IN-1: FOLH1 (biochemical pActivity 6.26; cellular pActivity 6.28)
PD180810: FOLH1 (biochemical pActivity 6.36)
CTT-1057: FOLH1 (biochemical pActivity 6.4)
PD180814: FOLH1 (biochemical pActivity 6.41)
PD180489: FOLH1 (biochemical pActivity 6.66)
PD179724: FOLH1 (biochemical pActivity 6.72)
PD180811: FOLH1 (biochemical pActivity 6.92)
GPI-5693: FOLH1 (biochemical pActivity 7.05)
PD181631: FOLH1 (biochemical pActivity 7.2)
DCFBC: FOLH1 (biochemical pActivity 7.3)
PD181149: FOLH1 (biochemical pActivity 7.5)
PD070807: FOLH1 (biochemical pActivity 7.52)
GPI 5232: FOLH1 (biochemical pActivity 7.56)
PD180813: FOLH1 (biochemical pActivity 7.82)
